Organism: Mus musculus
Source: Mouse Genome Informatics, Mammalian Phenotype annotations of single-gene genotypes (part 2 of 2)

Genes whose perturbation gives this phenotype, continued:
- Gnas: Gnas<tm1Kel>/Gnas<+> PMID:15273686; Gnas<tm1Lsw>/Gnas<+> PMID:10712433
- Smn1: Smn1<tm1.1Dscd>/Smn1<tm1.1Dscd> PMID:20705738; Smn1<tm1Msd>/Smn1<tm1.1Dscd> PMID:20705738
- Mipol1: Mipol1<tm1b(EUCOMM)Hmgu>/Mipol1<tm1b(EUCOMM)Hmgu>
- Prdm12: Prdm12<tm2b(EUCOMM)Hmgu>/Prdm12<+>
- Abi2: Abi2<tm1b(EUCOMM)Wtsi>/Abi2<tm1b(EUCOMM)Wtsi>
- Dennd6b: Dennd6b<em1(IMPC)J>/Dennd6b<em1(IMPC)J>
- Nat8l: Nat8l<tm1Atni>/Nat8l<tm1Atni> PMID:22940080
- Ndufs4: Ndufs4<tm1.1Rpa>/Ndufs4<tm1.1Rpa> PMID:20534480
- Cd81: Cd81<tm1Geha>/Cd81<tm1Geha> PMID:11376857
- Acot13: Acot13<tm1Deco>/Acot13<tm1Deco> PMID:22345407
- B4galnt4: B4galnt4<em1(IMPC)J>/B4galnt4<em1(IMPC)J>
- Zfp524: Zfp524<em1(IMPC)J>/Zfp524<em1(IMPC)J>
- Tmem79 (transmembrane protein 79): Tmem79<tm1.1(KOMP)Wtsi>/Tmem79<tm1.1(KOMP)Wtsi>
- Slc6a7: Slc6a7<tm1Veul>/Slc6a7<tm1Veul> PMID:30177871
- Defb1: Defb1<em1(IMPC)Mbp>/Defb1<em1(IMPC)Mbp>
- Cfap119: Cfap119<tm1b(EUCOMM)Hmgu>/Cfap119<tm1b(EUCOMM)Hmgu>
- Adcy5: Adcy5<tm1Yish>/Adcy5<tm1Yish> PMID:12665504
- Selp (selectin, platelet): Selp<tm1Bay>/Selp<tm1Bay> PMID:9329976
- Faxc: Faxc<em1(IMPC)J>/Faxc<+>
- Kcnt2: Kcnt2<em1(IMPC)Mbp>/Kcnt2<em1(IMPC)Mbp>
- Play63: Play63/Play63<+>
- M6pr: M6pr<em1(IMPC)Mbp>/M6pr<em1(IMPC)Mbp>
- Ctsa (cathepsin A): Ctsa<tm2b(EUCOMM)Hmgu>/Ctsa<tm2b(EUCOMM)Hmgu>
- Rsad2: Rsad2<em1(IMPC)H>/Rsad2<em1(IMPC)H>
- Glb1: Glb1<tm1Jmat>/Glb1<tm1Jmat> PMID:9337086
- Atp5mc3: Atp5mc3<em1(IMPC)Bay>/Atp5mc3<em1(IMPC)Bay>
- Ino80: Ino80<tm1a(EUCOMM)Hmgu>/Ino80<+>
- G0s2: G0s2<tm1(KOMP)Vlcg>/G0s2<tm1(KOMP)Vlcg> PMID:24556704
- Npy5r: Npy5r<em1(IMPC)H>/Npy5r<em1(IMPC)H>
- Als2: Als2<tm1Hay>/Als2<tm1Hay> PMID:16769894
- Fancd2: Fancd2<em1(IMPC)Hmgu>/Fancd2<+>
- Gcgr: Gcgr<tm1Mjch>/Gcgr<tm1Mjch> PMID:25157166
- Chst10: Chst10<em1(IMPC)Hmgu>/Chst10<em1(IMPC)Hmgu>
- Slc39a8: Slc39a8<em1Xijl>/Slc39a8<em1Xijl> PMID:36056013
- Nfatc1: Nfatc1<em1(IMPC)Bay>/Nfatc1<+>
- Ppargc1a: Ppargc1a<tm1Dpk>/Ppargc1a<tm1Dpk> PMID:32439544
- Leprotl1: Leprotl1<tm1b(EUCOMM)Hmgu>/Leprotl1<tm1b(EUCOMM)Hmgu>
- Coq9: Coq9<tm1.1Lcl>/Coq9<tm1.1Lcl> PMID:23255162
- Kif13a: Kif13a<tm1.1Noh>/Kif13a<tm1.1Noh> PMID:23438369
- Esr2: Esr2<tm1Mma>/Esr2<tm1Mma> PMID:11593044
- Zfp423: Zfp423<em1(IMPC)J>/Zfp423<+>
- Tgds: Tgds<em1(IMPC)Mbp>/Tgds<+>
- Play50: Play50/Play50<+> PMID:15248865
- Mc3r: Mc3r<tm1Lvp>/Mc3r<tm1Lvp> PMID:10973258; Mc3r<tm1Butl>/Mc3r<tm1Butl> PMID:21984834
- Mrs2: Mrs2<em1(IMPC)Bay>/Mrs2<em1(IMPC)Bay>
- Ube3a: Ube3a<tm1Alb>/Ube3a<+> PMID:24385930; Ube3a<tm1Jwf>/Ube3a<+> PMID:15921919; Ube3a<tm1Yelg>/Ube3a<+> PMID:25866966; 2 more
- Mboat2: Mboat2<em1(IMPC)Mbp>/Mboat2<em1(IMPC)Mbp>
- Hrh3: Hrh3<tm1Kot>/Hrh3<tm1Kot> PMID:12488429
- Khdrbs2: Khdrbs2<Tg(LRRK2*R1441G)135Cjli>/Khdrbs2<+> PMID:19503083; Khdrbs2<Tg(LRRK2*R1441G)135Cjli>/Khdrbs2<+> PMID:23936174
- Bckdk: Bckdk<Gt(OST79912)Lex>/Bckdk<Gt(OST79912)Lex> PMID:27912058
- Rxfp2: Rxfp2<tm1a(EUCOMM)Wtsi>/Rxfp2<tm1a(EUCOMM)Wtsi>
- Grin2d: Grin2d<tm1Mim>/Grin2d<tm1Mim> PMID:8774946
- Selenot: Selenot<em1(IMPC)Mbp>/Selenot<em1(IMPC)Mbp>
- Ryr1: Ryr1<em1Zor>/Ryr1<em2Zor> PMID:31044239; Ryr1<em1Zor>/Ryr1<+> PMID:30689883
- Rbpjl: Rbpjl<tm1b(KOMP)Wtsi>/Rbpjl<tm1b(KOMP)Wtsi>
- Actr3b: Actr3b<em1(IMPC)J>/Actr3b<em1(IMPC)J>
- Ppargc1b: Ppargc1b<tm1.1Rev>/Ppargc1b<tm1.1Rev> PMID:17360356
- Sertad3: Sertad3<em1(IMPC)Tcp>/Sertad3<em1(IMPC)Tcp>
- Pdlim5: Pdlim5<Gt(XH199)Byg>/Pdlim5<+> PMID:23593136
- Cacna1c: Cacna1c<tm1Dgen>/Cacna1c<+>; Cacna1c<em1(IMPC)Mbp>/Cacna1c<+>
- Cep19: Cep19<tm1.1Jmgi>/Cep19<tm1.1Jmgi> PMID:24268657
- Stt3b: Stt3b<em1(IMPC)J>/Stt3b<+>
- Adora2a: Adora2a<tm1Jfc>/Adora2a<tm1Jfc> PMID:10531422; Adora2a<em1(IMPC)H>/Adora2a<em1(IMPC)H>
- Fam193a (family with sequence homology 193, member A): Fam193a<em1(IMPC)J>/Fam193a<+>
- Cbarp: Cbarp<tm2e.1(EUCOMM)Hmgu>/Cbarp<tm2e.1(EUCOMM)Hmgu>; Cbarp<tm1.1Yamo>/Cbarp<tm1.1Yamo> PMID:26136667
- Ccdc198: Ccdc198<em1Iad>/Ccdc198<em1Iad> PMID:37248239
- Dsg1c: Dsg1c<em1(IMPC)Mbp>/Dsg1c<em1(IMPC)Mbp>
- nur46: nur46/nur46
- Gdf5: Gdf5<em1(IMPC)H>/Gdf5<em1(IMPC)H>
- Tiam1: Tiam1<tm1b(EUCOMM)Hmgu>/Tiam1<tm1b(EUCOMM)Hmgu>
- Lyst: Lyst<tm1b(EUCOMM)Wtsi>/Lyst<tm1b(EUCOMM)Wtsi>
- Ica1: Ica1<tm1b(EUCOMM)Wtsi>/Ica1<tm1b(EUCOMM)Wtsi>
- Ralbp1: Ralbp1<Gt(OST359995)Lex>/Ralbp1<Gt(OST359995)Lex>
- Prf1: Prf1<tm1Sdz>/Prf1<tm1Sdz> PMID:15069016
- Copb2: Copb2<em1(IMPC)Bay>/Copb2<+>
- Bsx: Bsx<tm1Tre>/Bsx<tm1Tre> PMID:17550780
- Rnf148: Rnf148<em1(IMPC)Ccpcz>/Rnf148<em1(IMPC)Ccpcz>
- Ankle1: Ankle1<tm1(KOMP)Wtsi>/Ankle1<tm1(KOMP)Wtsi>
- Spr: Spr<tm1Lex>/Spr<tm1Lex> PMID:18201550
- Hmbs: Hmbs<tm1.1Rjde>/Hmbs<tm1.1Rjde> PMID:30615115
- Tle4: Tle4<em1(IMPC)Mbp>/Tle4<em1(IMPC)Mbp>
- Trappc4: Trappc4<em1(IMPC)Bay>/Trappc4<+>
- Irx1: Irx1<tm1.1(KOMP)Vlcg>/Irx1<+>
- Nrxn2 (neurexin II): Nrxn2<em1(IMPC)H>/Nrxn2<em1(IMPC)H>
- Ubr1: Ubr1<tm1Avar>/Ubr1<tm1Avar> PMID:12882367
- Ccdc141: Ccdc141<tm1.1(KOMP)Wtsi>/Ccdc141<tm1.1(KOMP)Wtsi>
- Neto2: Neto2<em1(IMPC)Hmgu>/Neto2<em1(IMPC)Hmgu>
- Arx: Arx<tm5Kki>/Y PMID:28602636; Arx<tm4Kki>/Y PMID:28602636
- Gch1: Gch1<em1Ypt>/Gch1<em1Ypt> PMID:30742839
- Penk: Penk<tm1(KOMP)Mbp>/Penk<tm1(KOMP)Mbp>
- Fgf23: Fgf23<em1(IMPC)Ccpcz>/Fgf23<em1(IMPC)Ccpcz>
- Grin1: Grin1<tm2.1Phs>/Grin1<+> PMID:10729336
- Cer1 (cerberus 1, DAN family BMP antagonist): Cer1<tm1Dgen>/Cer1<tm1Dgen>
- Apod: Apod<tm1Dsan>/Apod<tm1Dsan> PMID:18419796
- Rln3: Rln3<tm1Lex>/Rln3<tm1Lex> PMID:19416195
- Igf2bp1: Igf2bp1<Gt(OST33739)Lex>/Igf2bp1<Gt(OST33739)Lex> PMID:15121863; Igf2bp1<em1(IMPC)J>/Igf2bp1<+>
- Nsun5: Nsun5<tm2b(EUCOMM)Wtsi>/Nsun5<tm2b(EUCOMM)Wtsi>
- Hdac4: Hdac4<em1Hcu>/Hdac4<em1Hcu> PMID:32153359
- Ank2: Ank2<em1Bnt>/Ank2<em1Bnt> PMID:31285321
- Cep128: Cep128<em1(IMPC)Kmpc>/Cep128<em1(IMPC)Kmpc>
- Insyn1 (inhibitory synaptic factor 1): Insyn1<em1Ssod>/Insyn1<em1Ssod> PMID:31829939
- Rabgap1: Rabgap1<tm1b(EUCOMM)Hmgu>/Rabgap1<tm1b(EUCOMM)Hmgu>
- Stard10: Stard10<tm1b(KOMP)Wtsi>/Stard10<tm1b(KOMP)Wtsi>
- Lox (lysyl oxidase): Lox<tm1Soin>/Lox<tm1Soin> PMID:12417550
- Aaas: Aaas<tm1Ahue>/Aaas<tm1Ahue> PMID:16479006
- Smpdl3b (sphingomyelin phosphodiesterase, acid-like 3B): Smpdl3b<tm1a(EUCOMM)Wtsi>/Smpdl3b<tm1a(EUCOMM)Wtsi>
- Scnn1a: Scnn1a<tm1Rss>/Scnn1a<tm1Rss> PMID:8589728
- Chd8 (chromodomain helicase DNA binding protein 8): Chd8<tm1.1Csbd>/Chd8<+> PMID:30104731; Chd8<em1(IMPC)Mbp>/Chd8<+>
- Ttbk1: Ttbk1<em1(IMPC)J>/Ttbk1<em1(IMPC)J>
- Vps35: Vps35<Gt(RRK261)Byg>/Vps35<+> PMID:26203154; Vps35<tm1.1Mjff>/Vps35<tm1.1Mjff> PMID:33745227; Vps35<tm1.1Hlw>/Vps35<+> PMID:33257649
- Atp2b3: Atp2b3<em1(IMPC)J>/Y; Atp2b3<em1(IMPC)J>/Atp2b3<em1(IMPC)J>
- Fuca1: Fuca1<tm1Tlub>/Fuca1<tm1Tlub> PMID:27491075
- Dpf3: Dpf3<em1(IMPC)J>/Dpf3<em1(IMPC)J>
- Pygm (muscle glycogen phosphorylase): Pygm<em1(IMPC)J>/Pygm<em1(IMPC)J>
- Ndufv3: Ndufv3<em1(IMPC)Bay>/Ndufv3<em1(IMPC)Bay>
- Gaa: Gaa<tm1Rabn>/Gaa<tm1Rabn> PMID:10838256; Gaa<tm2Rabn>/Gaa<tm2Rabn> PMID:10838256
- Rnf187: Rnf187<em1(IMPC)J>/Rnf187<em1(IMPC)J>
- Slc6a2: Slc6a2<tm1Mca>/Slc6a2<tm1Mca> PMID:11124980
- Rgsc1747: Rgsc1747/Rgsc1747<+>
- Opa3: Opa3<m1Votr>/Opa3<m1Votr> PMID:18222992
- Mpz (myelin protein zero): Mpz<em1(IMPC)Tcp>/Mpz<em1(IMPC)Tcp>
- Ireb2: Ireb2<tm1.1Eal>/Ireb2<tm1.1Eal> PMID:24896637
- Pts: Pts<tm1Thny>/Pts<tm1Thny> PMID:12734191
- Drd3: Drd3<tm1Dac>/Drd3<tm1Dac> PMID:10943692
- Mdc1: Mdc1<em1(IMPC)Bay>/Mdc1<em1(IMPC)Bay>
- Dpp8: Dpp8<em1(IMPC)J>/Dpp8<em1(IMPC)J>
- Dst: Dst<dt-23Rbrc>/Dst<dt-23Rbrc> PMID:27693510
- Rab3il1: Rab3il1<em1(IMPC)J>/Rab3il1<em1(IMPC)J>
- Nucks1: Nucks1<tm1.2Vter>/Nucks1<tm1.2Vter> PMID:24931609
- C1ql4: C1ql4<tm1Lex>/C1ql4<tm1Lex> PMID:35579659
- Slc27a4: Slc27a4<wrfr>/Slc27a4<wrfr> PMID:12697906
- Slurp2: Slurp2<tm1Lex>/Slurp2<tm1Lex> PMID:26967477
- Iqsec3: Iqsec3<tm3b(KOMP)Wtsi>/Iqsec3<tm3b(KOMP)Wtsi>
- Pdcd6ip: Pdcd6ip<em1(IMPC)Hmgu>/Pdcd6ip<em1(IMPC)Hmgu>
- Wwox: Wwox<em1Mald>/Wwox<em1Mald> PMID:36828035
- Gpr82: Gpr82<tm1Shbg>/Gpr82<tm1Shbg> PMID:22216272; Gpr82<tm1Shbg>/Y PMID:22216272
- Gpt2: Gpt2<tm1a(KOMP)Wtsi>/Gpt2<tm1a(KOMP)Wtsi> PMID:27601654
- Lepr: Lepr<db>/Lepr<db> PMID:19015522; Lepr<tm1Yli>/Lepr<tm1Yli> PMID:19015522; Lepr<tm2Yli>/Lepr<tm2Yli> PMID:19015522; 7 more
- L1cam (L1 cell adhesion molecule): L1cam<tm1Sor>/Y PMID:9580664
- Txndc11: Txndc11<em1(IMPC)J>/Txndc11<em1(IMPC)J>
- Socs7: Socs7<tm1Wsa>/Socs7<tm1Wsa> PMID:15494444
- Wwtr1: Wwtr1<tm1Benj>/Wwtr1<tm1Benj> PMID:17636028; Wwtr1<tm1Benj>/Wwtr1<tm1Benj>
- Camk4: Camk4<tm1Arm>/Camk4<tm1Arm> PMID:11069976
- Mysm1: Mysm1<tm1a(KOMP)Wtsi>/Mysm1<tm1a(KOMP)Wtsi>
- Mamdc2: Mamdc2<em1(IMPC)J>/Mamdc2<em1(IMPC)J>
- Ube3c (ubiquitin protein ligase E3C): Ube3c<tm1b(EUCOMM)Hmgu>/Ube3c<tm1b(EUCOMM)Hmgu>
- Vps13a: Vps13a<tm1Asan>/Vps13a<tm1Asan> PMID:15686477
- Grid2: Grid2<tm1Mim>/Grid2<tm1Mim> PMID:7736576
- Sele: Sele<tm1Alb>/Sele<tm1Alb> PMID:9329976
- Acvr1c: Acvr1c<tm1b(EUCOMM)Hmgu>/Acvr1c<tm1b(EUCOMM)Hmgu>
- Ddit3: Ddit3<tm2.1Dron>/Ddit3<tm2.1Dron> PMID:24662293
- Lats1: Lats1<em1(IMPC)H>/Lats1<em1(IMPC)H>
- Wee2: Wee2<em1(IMPC)J>/Wee2<em1(IMPC)J>
- Bbs1: Bbs1<tm1Vcs>/Bbs1<tm1Vcs> PMID:18032602
- Atp13a2: Atp13a2<tm1.2Wtd>/Atp13a2<tm1.2Wtd> PMID:25855184
- Ier5l: Ier5l<em1(IMPC)J>/Ier5l<em1(IMPC)J>
- Sgce (sarcoglycan, epsilon): Sgce<Gt(148G1)Cmhd>/Sgce<+> PMID:27890709
- Pank3: Pank3<tm1b(KOMP)Mbp>/Pank3<tm1b(KOMP)Mbp>
- Stau1: Stau1<tm1Apa>/Stau1<tm1Apa> PMID:18922781
- Cavin1: Cavin1<tm1Pfp>/Cavin1<tm1Pfp> PMID:18840361
- Lnpep: Lnpep<tm1b(KOMP)Wtsi>/Lnpep<tm1b(KOMP)Wtsi>
- Tnfrsf1b (tumor necrosis factor receptor superfamily, member 1b): Tnfrsf1b<tm1a(EUCOMM)Wtsi>/Tnfrsf1b<tm1a(EUCOMM)Wtsi>
- Arhgap44: Arhgap44<Gt(RRZ340)Byg>/Arhgap44<Gt(RRZ340)Byg> PMID:26969129
- Otud7a: Otud7a<em1(IMPC)Bay>/Otud7a<+>
- fm: fm/fm
- Clpp: Clpp<Gt(IST11134F10)Tigm>/Clpp<Gt(IST11134F10)Tigm> PMID:23851121; Clpp<Gt(IST13563G11)Tigm>/Clpp<Gt(IST13563G11)Tigm> PMID:23851121
- Play82: Play82/Play82<+>
- Fech: Fech<m1Pas>/Fech<m1Pas> PMID:1939658
- Cyp19a1: Cyp19a1<tm1b(EUCOMM)Hmgu>/Cyp19a1<tm1b(EUCOMM)Hmgu>
- Dbnl: Dbnl<tm1b(KOMP)Wtsi>/Dbnl<tm1b(KOMP)Wtsi>
- Ptx4: Ptx4<em1(IMPC)J>/Ptx4<em1(IMPC)J>
- Hip1: Hip1<tm1Hay>/Hip1<tm1Hay> PMID:12839988; Hip1<em1(IMPC)Hmgu>/Hip1<em1(IMPC)Hmgu>
- Cpe: Cpe<tm1Yplo>/Cpe<tm1Yplo> PMID:15358678; Cpe<tm1b(EUCOMM)Hmgu>/Cpe<tm1b(EUCOMM)Hmgu>
- Psap: Psap<tm2Suz>/Psap<tm2Suz> PMID:11371512; Psap<tm1Suz>/Psap<tm1Suz> PMID:9678511; Psap<tm4.1Ggb>/Psap<tm4.1Ggb> PMID:23446636
- Ndufs1 (NADH:ubiquinone oxidoreductase core subunit S1): Ndufs1<tm1b(EUCOMM)Hmgu>/Ndufs1<+>
- Dcaf11: Dcaf11<tm1d(KOMP)Wtsi>/Dcaf11<tm1d(KOMP)Wtsi> PMID:38301772
- Hhatl: Hhatl<em1(IMPC)Mbp>/Hhatl<em1(IMPC)Mbp>
- Nbea: Nbea<Tg(GH1)240BNec>/Nbea<+> PMID:23153818
- Drd2 (dopamine receptor D2): Drd2<tm1Ebo>/Drd2<tm1Ebo> PMID:11864730; Drd2<tm1Yyw>/Drd2<tm1Yyw> PMID:11069937; Drd2<tm1Ebo>/Drd2<+> PMID:11864730; 2 more
- Dnajc7: Dnajc7<tm1b(KOMP)Wtsi>/Dnajc7<tm1b(KOMP)Wtsi>
- Prss12: Prss12<tm1Dgen>/Prss12<tm1Dgen>
- Slurp1: Slurp1<tm1Lex>/Slurp1<tm1Lex> PMID:24499735
- Cep170b: Cep170b<em1(IMPC)Hmgu>/Cep170b<em1(IMPC)Hmgu>
- Pink1: Pink1<tm1Aub>/Pink1<tm1Aub> PMID:19492057
- Macroh2a2: Macroh2a2<em1(IMPC)Hmgu>/Macroh2a2<em1(IMPC)Hmgu>
- Zfyve19: Zfyve19<em1(IMPC)J>/Zfyve19<em1(IMPC)J>
- Aqp1: Aqp1<tm1b(EUCOMM)Wtsi>/Aqp1<tm1b(EUCOMM)Wtsi>
- Casp6: Casp6<tm1.2Xen>/Casp6<tm1.2Xen> PMID:22262731
- Shank1: Shank1<tm1Shng>/Shank1<tm1Shng> PMID:18272690; Shank1<em1(IMPC)Mbp>/Shank1<em1(IMPC)Mbp>
- Hydin (HYDIN, axonemal central pair apparatus protein): Hydin<hy3>/Hydin<hy3>
- Ski: Ski<em1(IMPC)Bay>/Ski<+>
- Afap1l2: Afap1l2<tm1b(KOMP)Wtsi>/Afap1l2<tm1b(KOMP)Wtsi>
- Cdkl5: Cdkl5<tm1.2Cogr>/Cdkl5<+> PMID:24838000; Cdkl5<tm1.2Cogr>/Cdkl5<tm1.2Cogr> PMID:24838000; Cdkl5<tm1.2Cogr>/Y PMID:24838000
- Rad18: Rad18<tm1a(EUCOMM)Wtsi>/Rad18<tm1a(EUCOMM)Wtsi>
- D630045J12Rik: D630045J12Rik<tm1b(KOMP)Wtsi>/D630045J12Rik<tm1b(KOMP)Wtsi>
- Lsm1: Lsm1<tm1b(EUCOMM)Hmgu>/Lsm1<tm1b(EUCOMM)Hmgu>
- Lmf1: Lmf1<cld>/Lmf1<cld> PMID:6857276
- Shank3: Shank3<tm1Yhj>/Shank3<tm1Yhj> PMID:21558424; Shank3<tm1.2Bux>/Shank3<tm1.2Bux> PMID:24652766; Shank3<tm1.2Bux>/Shank3<+> PMID:24652766; 6 more
- Arhgef12: Arhgef12<tm1b(KOMP)Wtsi>/Arhgef12<+>
- Play32: Play32/Play32<+>
- Lhfpl6: Lhfpl6<em1(IMPC)Mbp>/Lhfpl6<em1(IMPC)Mbp>
- Tcf7l2: Tcf7l2<em1Nobr>/Tcf7l2<+> PMID:21673050; Tcf7l2<em2Nobr>/Tcf7l2<+> PMID:21673050
- Sox14: Sox14<em1(IMPC)Ccpcz>/Sox14<em1(IMPC)Ccpcz>
- Cyp11a1: Cyp11a1<tm1Bcc>/Cyp11a1<tm1Bcc> PMID:12145347
- Robo1: Robo1<em1(IMPC)Mbp>/Robo1<+>
- Rxfp3: Rxfp3<tm1Dgen>/Rxfp3<tm1Dgen> PMID:25257104
- Bahcc1: Bahcc1<tm1Mnkm>/Bahcc1<tm1Mnkm> PMID:16807365
- 4930524B15Rik (RIKEN cDNA 4930524B15 gene): 4930524B15Rik<em1(IMPC)Mbp>/4930524B15Rik<em1(IMPC)Mbp>
- Nhlh2: Nhlh2<em1(IMPC)Mbp>/Nhlh2<em1(IMPC)Mbp>
- Prx: Prx<em1(IMPC)Rbrc>/Prx<em1(IMPC)Rbrc>
- Tnfrsf11b: Tnfrsf11b<em1(IMPC)Mbp>/Tnfrsf11b<em1(IMPC)Mbp>
- Pik3c2a: Pik3c2a<tm1b(EUCOMM)Hmgu>/Pik3c2a<+>
- Napb: Napb<tm1b(EUCOMM)Hmgu>/Napb<+>
- Kat8: Kat8<em1(IMPC)Mbp>/Kat8<+>
- Ccar2: Ccar2<tm1Dac>/Ccar2<tm1Dac> PMID:26074075
- Dpcd: Dpcd/Poll<Gt(OST280355)Lex>/Dpcd/Poll<Gt(OST280355)Lex> PMID:20080492
- Id4 (inhibitor of DNA binding 4): Id4<tm1Mais>/Id4<tm1Mais> PMID:19217292
- Atp1a2: Atp1a2<tm1.1Tmklh>/Atp1a2<+> PMID:26911348
- Cnot3: Cnot3<em1(IMPC)Rbrc>/Cnot3<+>
- Krt34: Krt34<em1(IMPC)Ccpcz>/Krt34<em1(IMPC)Ccpcz>
- Cntnap4: Cntnap4<em1Smoc>/Cntnap4<em1Smoc> PMID:32194851
- Cacnb4: Cacnb4<lh>/Cacnb4<lh> PMID:12223573
- Mettl23: Mettl23<em1(IMPC)Hmgu>/Mettl23<em1(IMPC)Hmgu>
- Mcur1: Mcur1<em1(IMPC)Bay>/Mcur1<em1(IMPC)Bay>
- Dll1: Dll1<tm1Gos>/Dll1<+> PMID:19562077
- Nptn: Nptn<tm1b(EUCOMM)Hmgu>/Nptn<tm1b(EUCOMM)Hmgu>
- Clptm1l: Clptm1l<em1(IMPC)J>/Clptm1l<em1(IMPC)J>
- Htr2c: Htr2c<tm1Knk>/Y PMID:19036977
- Rpe65: Rpe65<tm1a(EUCOMM)Hmgu>/Rpe65<tm1a(EUCOMM)Hmgu>
- Unc5c: Unc5c<em2(IMPC)Rbrc>/Unc5c<+>
- Wrnip1 (Werner helicase interacting protein 1): Wrnip1<tm1b(EUCOMM)Wtsi>/Wrnip1<tm1b(EUCOMM)Wtsi>
- Ank3: Ank3<tm1Bnt>/Ank3<tm1Bnt> PMID:9832557
- Sbspon: Sbspon<em1(IMPC)Ccpcz>/Sbspon<em1(IMPC)Ccpcz>
- Bahd1: Bahd1<tm2b(KOMP)Wtsi>/Bahd1<+>
- Dhx30: Dhx30<tm1.1(KOMP)Vlcg>/Dhx30<+>
- Slitrk6: Slitrk6<tm1.1Jaru>/Slitrk6<tm1.1Jaru> PMID:21298075
- Cenpv: Cenpv<em1(IMPC)Hmgu>/Cenpv<em1(IMPC)Hmgu>
- Clcn6: Clcn6<em1(IMPC)Mbp>/Clcn6<em1(IMPC)Mbp>
- Fgf21: Fgf21<tm1Emf>/Fgf21<tm1Emf> PMID:19819944
- Reln: Reln<rl>/Reln<rl> PMID:24539699; Reln<rl>/Reln<rl> PMID:4644329; Reln<rl-od>/Reln<rl-od> PMID:12399118
- Hilpda: Hilpda<tm1Xen>/Hilpda<tm1Xen> PMID:28739822
- Flnc: Flnc<tm1.1Rsdf>/Flnc<+> PMID:26472074
- Htt (huntingtin): Htt<tm1Mfc>/Htt<tm1Mfc> PMID:12926013; Htt<tm2Detl>/Htt<tm2Detl> PMID:11152661; Htt<tm1Detl>/Htt<+> PMID:11152661; 4 more
- Ndufa1 (NADH:ubiquinone oxidoreductase subunit A1): Ndufa1<tm1.1Nay>/Y PMID:28506826
- Rnf10: Rnf10<tm1b(KOMP)Wtsi>/Rnf10<tm1b(KOMP)Wtsi>
- Gprc5b: Gprc5b<tm1Yhir>/Gprc5b<tm1Yhir> PMID:21840300
- Sack1c: Fam83c<em1(IMPC)Bay>/Fam83c<em1(IMPC)Bay>
- Dock3: Dock3<tm1Dasc>/Dock3<tm1Dasc> PMID:19129390
- Hgsnat: Hgsnat<tm1a(EUCOMM)Wtsi>/Hgsnat<tm1a(EUCOMM)Wtsi> PMID:27491071
- Cyp7a1: Cyp7a1<tm1Rus>/Cyp7a1<tm1Rus> PMID:8663429
- Rgsc786: Rgsc786/Rgsc786<+>
- Alk: Alk<tm2.1Ics>/Alk<+> PMID:24811761
- Rhobtb1 (Rho-related BTB domain containing 1): Rhobtb1<em2(IMPC)Ccpcz>/Rhobtb1<em2(IMPC)Ccpcz>
- Stim1: Stim1<tm3Ics>/Stim1<+> PMID:30576443
- Rora: Rora<sg>/Rora<sg> PMID:13912552
- Selenop: Selenop<tm1Rfb>/Selenop<tm1Rfb> PMID:22487427
- Smim20: Smim20<em1(IMPC)J>/Smim20<em1(IMPC)J> PMID:38733120
- Slc6a4 (solute carrier family 6 (neurotransmitter transporter, serotonin), member 4): Slc6a4<tm1Kpl>/Slc6a4<tm1Kpl> PMID:9547354
- Plcb2 (phospholipase C, beta 2): Plcb2<tm1b(KOMP)Wtsi>/Plcb2<tm1b(KOMP)Wtsi>
- Cpap: Cpap<tm1a(EUCOMM)Wtsi>/Cpap<tm1a(EUCOMM)Wtsi>
- Syap1: Syap1<tm1a(EUCOMM)Hmgu>/Y PMID:31118165
- Ugt8a: Ugt8a<tm1Wst>/Ugt8a<tm1Wst> PMID:8917582
- Myg1: Myg1<tm1Mphi>/Myg1<tm1Mphi> PMID:19818808
- P2rx2: P2rx2<em1(IMPC)H>/P2rx2<em1(IMPC)H>
- Prokr2: Prokr2<tm1Brd>/Prokr2<tm1Brd> PMID:17202262
- Fam20c: Fam20c<tm1Lex>/Fam20c<tm1Lex> PMID:22732358
- Foxo3: Foxo3<tm1.1(KOMP)Vlcg>/Foxo3<tm1.1(KOMP)Vlcg>
- Fto: Fto<tm1Urt>/Fto<tm1Urt> PMID:19234441
- Fhip1b: Fhip1b<em1(IMPC)Tcp>/Fhip1b<em1(IMPC)Tcp>
- Taar8b: Taar8b<em1(IMPC)Mbp>/Taar8b<em1(IMPC)Mbp>
- Ftl1: Ftl1<em1(IMPC)Rbrc>/Ftl1<em1(IMPC)Rbrc>
- Adipor1: Adipor1<tm1Dgen>/Adipor1<tm1Dgen> PMID:17327425
- Gcdh (glutaryl-Coenzyme A dehydrogenase): Gcdh<tm1Dmk>/Gcdh<tm1Dmk> PMID:28545977
- Psip1: Psip1<Gt(betageo)1Hgs>/Psip1<Gt(betageo)1Hgs> PMID:16980622
- Kdm3b: Kdm3b<tm1Jxu>/Kdm3b<tm1Jxu> PMID:25892958
- Cib3: Cib3<em1(IMPC)H>/Cib3<em1(IMPC)H>
- Spred1: Spred1<em1(IMPC)Ccpcz>/Spred1<em1(IMPC)Ccpcz>
- Foxj1: Foxj1<tm1Bph>/Foxj1<tm1Bph> PMID:9739041
- Bdnf: Bdnf<tm1Jben>/Bdnf<+> PMID:16478623
- Tbx3 (T-box 3): Tbx3<em1(IMPC)Mbp>/Tbx3<+>
- Mbd5 (methyl-CpG binding domain protein 5): Mbd5<tm1b(EUCOMM)Wtsi>/Mbd5<+>
- Pcsk1: Pcsk1<tm1b(EUCOMM)Wtsi>/Pcsk1<+>
- Cacna1g: Cacna1g<tm1.1Stl>/Cacna1g<tm1.1Stl> PMID:15677322
- Lrrc4b: Lrrc4b<tm1Lex>/Lrrc4b<+> PMID:31166939; Lrrc4b<em1(IMPC)J>/Lrrc4b<em1(IMPC)J>
- Ap5m1: Ap5m1<em1(IMPC)Mbp>/Ap5m1<em1(IMPC)Mbp>
- Mecp2: Mecp2<tm1.1Jae>/Mecp2<+> PMID:15069197; Mecp2<tm1Jchr>/Y PMID:15492925; Mecp2<tm1Hzo>/Y PMID:12160743; 19 more
- Chrne: Chrne<tm1Jrs>/Chrne<tm1Jrs> PMID:9362465
- Rasd2: Rasd2<tm1Rdl>/Rasd2<tm1Rdl> PMID:15199135
- Coq8b: Coq8b<tm1b(EUCOMM)Hmgu>/Coq8b<+>
- Col1a1: Col1a1<M1Jrt>/Col1a1<+> PMID:26277094
- Il1r1: Il1r1<tm1Imx>/Il1r1<tm1Imx> PMID:16644674
- Fgd5 (FYVE, RhoGEF and PH domain containing 5): Fgd5<em1(IMPC)Mbp>/Fgd5<+>
- Slc18a2: Slc18a2<tm2Kmo>/Slc18a2<tm2Kmo> PMID:17652604; Slc18a2<tm1Mca>/Slc18a2<tm1Mca> PMID:9427251; Slc18a2<tm1Mca>/Slc18a2<+> PMID:17898223
- Tram1: Tram1<em1(IMPC)J>/Tram1<em1(IMPC)J>
- Slc6a8: Slc6a8<tm1.2Clar>/Y PMID:21249153; Slc6a8<tm1.2Lbar>/Y PMID:25485098
- Slc7a10: Slc7a10<tm1Dgen>/Slc7a10<tm1Dgen> PMID:16026768
- Phldb1 (pleckstrin homology like domain, family B, member 1): Phldb1<em1(IMPC)J>/Phldb1<em1(IMPC)J>
- Syt7: Syt7<em2(IMPC)H>/Syt7<em2(IMPC)H>
- Cacna1i: Cacna1i<tm1b(KOMP)Wtsi>/Cacna1i<tm1b(KOMP)Wtsi>
- Tsg101: Tsg101<tm1b(EUCOMM)Hmgu>/Tsg101<+>
- Atox1: Atox1<Gt(IRESBetageo)3Pgr>/Atox1<Gt(IRESBetageo)3Pgr> PMID:11391006
- Hnmt: Hnmt<tm1a(KOMP)Wtsi>/Hnmt<tm1a(KOMP)Wtsi> PMID:29162912
- Kcnmb3: Kcnmb3<em1(IMPC)Bay>/Kcnmb3<em1(IMPC)Bay>
- Gcg: Gcg<em1(IMPC)H>/Gcg<em1(IMPC)H>
- Clcnkb: Clcnkb<em1(IMPC)Mbp>/Clcnkb<em1(IMPC)Mbp>
- a: A<y>/A PMID:18172198
- Prdm8: Prdm8<em1(IMPC)Wtsi>/Prdm8<em1(IMPC)Wtsi>
- Cherp: Cherp<em1(IMPC)J>/Cherp<+>
- Champ1: Champ1<em1(IMPC)Mbp>/Champ1<+>
- Kcne1: Kcne1<tm1b(EUCOMM)Hmgu>/Kcne1<tm1b(EUCOMM)Hmgu>
- Ptpn2: Ptpn2<tm1Mtr>/Ptpn2<tm1Mtr> PMID:9271584; Ptpn2<tm1Mtr>/Ptpn2<tm1Mtr> PMID:22590589
- Cntnap1: Ccr10/Cntnap1<tm1Bhat>/Ccr10/Cntnap1<tm1Bhat> PMID:11395000; Cntnap1<tm1Bhat>/Cntnap1<tm1Bhat> PMID:16551741; Cntnap1<shm>/Cntnap1<shm> PMID:19816196; 3 more
- Sirt1: Sirt1<tm1Mcby>/Sirt1<tm1Mcby> PMID:18335035
- Gigyf2: Gigyf2<tm1b(EUCOMM)Wtsi>/Gigyf2<tm1b(EUCOMM)Wtsi>
- Aspa: Aspa<nur7>/Aspa<nur7> PMID:12955145; Aspa<tm1a(EUCOMM)Wtsi>/Aspa<tm1a(EUCOMM)Wtsi> PMID:21625469; Aspa<tm1b(EUCOMM)Wtsi>/Aspa<tm1b(EUCOMM)Wtsi>
- Atp6v1d: Atp6v1d<tm1b(EUCOMM)Hmgu>/Atp6v1d<+>
- Mgll: Mgll<em1(IMPC)Hmgu>/Mgll<em1(IMPC)Hmgu>
- Lemd3: Lemd3<em1(IMPC)Bay>/Lemd3<+>
- Dnm2: Dnm2<tm2.1Ics>/Dnm2<+> PMID:32129442
- Arl6ip5: Arl6ip5<tm1Tnkk>/Arl6ip5<tm1Tnkk> PMID:22210510; Arl6ip5<tm1Tnkk>/Arl6ip5<+> PMID:22210510
- Rimkla (ribosomal modification protein rimK-like family member A): Rimkla<tm1.1Meck>/Rimkla<tm1.1Meck> PMID:33638175
- Ptpra: Ptpra<tm1Cjp>/Ptpra<tm1Cjp> PMID:12932834
- Pedm36: Pedm36/Pedm36<+>
- Ppp2r5c (protein phosphatase 2, regulatory subunit B', gamma): Ppp2r5c<Gt(XP0444)Wtsi>/Ppp2r5c<Gt(XP0444)Wtsi> PMID:24425002
- Drd1: Drd1<tm1Jcd>/Drd1<tm1Jcd> PMID:10884517
- Cox7a2l: Cox7a2l<em1(IMPC)J>/Cox7a2l<em1(IMPC)J>
- Smarce1: Smarce1<em1(IMPC)J>/Smarce1<+>
- Mmp14 (matrix metallopeptidase 14 (membrane-inserted)): Mmp14<tm1Hbh>/Mmp14<tm1Hbh> PMID:10520996; Mmp14<tm1Ktry>/Mmp14<tm1Ktry> PMID:10737763
- Rcan2: Rcan2<tm1Ypt>/Rcan2<tm1Ypt> PMID:21298050
- Trim37: Trim37<Gt(RRO307)Byg>/Trim37<Gt(RRO307)Byg> PMID:27044324
- Oprm1 (opioid receptor, mu 1): Oprm1<tm1Kff>/Oprm1<tm1Kff> PMID:8893006; Oprm1<tm1Lyu>/Oprm1<tm1Lyu> PMID:9126934; Oprm1<tm1Lyu>/Oprm1<+> PMID:9126934
- Vipr1: Vipr1<tm1Dgen>/Vipr1<tm1Dgen>
- Prss35: Prss35<em1(IMPC)Ccpcz>/Prss35<em1(IMPC)Ccpcz>
- Efna5: Efna5<tm1b(EUCOMM)Wtsi>/Efna5<tm1b(EUCOMM)Wtsi>
- Kcnt1: Kcnt1<em1(IMPC)Mbp>/Kcnt1<em1(IMPC)Mbp>; Kcnt1<tm1.2Acsc>/Kcnt1<tm1.2Acsc> PMID:32081855
- Snorc: Snorc<tm1Lex>/Snorc<tm1Lex>
- Piezo1: Piezo1<tm1b(KOMP)Wtsi>/Piezo1<+>
- Dcaf5: Dcaf5<em1(IMPC)Ccpcz>/Dcaf5<em1(IMPC)Ccpcz>
- Zfr2: Zfr2<em1(IMPC)Bay>/Zfr2<em1(IMPC)Bay>
- Caskin1: Caskin1<em1(IMPC)Mbp>/Caskin1<em1(IMPC)Mbp>
- Gatm: Gatm<tm1.1Isb>/Gatm<tm1.1Isb> PMID:23026748; Gatm<tm1b(KOMP)Wtsi>/Gatm<tm1b(KOMP)Wtsi>
- Pipox: Pipox<tm1b(EUCOMM)Wtsi>/Pipox<tm1b(EUCOMM)Wtsi>
- Samd4: Samd4<m1Btlr>/Samd4<m1Btlr> PMID:24799716
- Wfs1: Wfs1<tm1Koks>/Wfs1<tm1Koks> PMID:19041897
- Dtx1: Dtx1<em1(IMPC)H>/Dtx1<em1(IMPC)H>
- Klhl22: Klhl22<em1(IMPC)J>/Klhl22<em1(IMPC)J>
- Cacna2d1: Cacna2d1<em1(IMPC)Mbp>/Cacna2d1<em1(IMPC)Mbp>
- Hexb: Hexb<tm1Rlp>/Hexb<tm1Rlp> PMID:14722612
- Thoc6: Thoc6<em5(IMPC)Tcp>/Thoc6<+>
- Prox1 (prospero homeobox 1): Prox1<tm1Gco>/Prox1<+> PMID:16170315
- Dyrk1b (dual-specificity tyrosine phosphorylation regulated kinase 1b): Dyrk1b<tm1b(EUCOMM)Wtsi>/Dyrk1b<+>
- Gjc2: Gjc2<tm2.1Kwi>/Gjc2<+> PMID:21750683
- Cyp27b1: Cyp27b1<tm1b(EUCOMM)Hmgu>/Cyp27b1<tm1b(EUCOMM)Hmgu>
- Fzd1: Fzd1<em1(IMPC)Mbp>/Fzd1<em1(IMPC)Mbp>
- Bmp6: Bmp6<em1(IMPC)Ccpcz>/Bmp6<em1(IMPC)Ccpcz>
- Neurod2: Neurod2<em1(IMPC)Hmgu>/Neurod2<em1(IMPC)Hmgu>
- Cabp1: Cabp1<tm1b(EUCOMM)Wtsi>/Cabp1<tm1b(EUCOMM)Wtsi>
- Ddc: Ddc<tm1.1Nwlh>/Ddc<tm1.1Nwlh> PMID:23275025
- Ethe1: Ethe1<tm1.1Zev>/Ethe1<tm1.1Zev> PMID:19136963
- Kif1a: Kif1a<tm1Noh>/Kif1a<tm1Noh> PMID:9548721
- Cpeb3: Cpeb3<tm1.2Yshu>/Cpeb3<tm1.2Yshu> PMID:24155305
- Scube3: Scube3<m1Mhda>/Scube3<m1Mhda> PMID:27815347
- Cfi: Cfi<tm1b(EUCOMM)Hmgu>/Cfi<tm1b(EUCOMM)Hmgu>
- Ino80d: Ino80d<tm1b(EUCOMM)Wtsi>/Ino80d<+>
- Atp6v0b: Atp6v0b<em1(IMPC)J>/Atp6v0b<+>
- Gcnt2: Gcnt2<tm1Tmu>/Gcnt2<tm1Tmu> PMID:16107727
- Nab2: Nab2<tm1b(EUCOMM)Hmgu>/Nab2<tm1b(EUCOMM)Hmgu>
- Mag: Mag<tm1Rod>/Mag<tm1Rod> PMID:7516497; Mag<tm1.1(KOMP)Vlcg>/Mag<tm1.1(KOMP)Vlcg>
- Nxn: Nxn<tm1b(EUCOMM)Wtsi>/Nxn<+>
- Agl: Agl<tm1a(EUCOMM)Wtsi>/Agl<tm1a(EUCOMM)Wtsi> PMID:24613482
- Nodal: Nodal<tm1b(EUCOMM)Wtsi>/Nodal<+>
- Sox21: Sox21<em1(IMPC)Mbp>/Sox21<em1(IMPC)Mbp>
- Cenpx: Cenpx<em1(IMPC)Bay>/Cenpx<em1(IMPC)Bay>
- Vsig4: Vsig4<tm1b(EUCOMM)Hmgu>/Y
- Hcn1: Hcn1<em1(IMPC)H>/Hcn1<em1(IMPC)H>
- Tg: Tg<em1(IMPC)J>/Tg<em1(IMPC)J>
- Zfhx3: Zfhx3<tm1.2Jtd>/Zfhx3<+> PMID:22644989
- Tox2: Tox2<em1(IMPC)H>/Tox2<em1(IMPC)H>
- Commd9: Commd9<tm1b(KOMP)Wtsi>/Commd9<+>
- Epdr1: Epdr1<tm1b(NCOM)Mfgc>/Epdr1<tm1b(NCOM)Mfgc>
- Agbl1: Agbl1<em1(IMPC)J>/Agbl1<em1(IMPC)J>
- Fbxo2: Fbxo2<tm1b(EUCOMM)Wtsi>/Fbxo2<tm1b(EUCOMM)Wtsi>
- Med25: Med25<tm1b(KOMP)Wtsi>/Med25<+>
- Npc1: Npc1<m1N>/Npc1<m1N> PMID:22869680
- Cyp2d22: Cyp2d22<em1(IMPC)Tcp>/Cyp2d22<em1(IMPC)Tcp>
- Ptger1: Ptger1<tm1Dgen>/Ptger1<tm1Dgen>
- Ikzf4: Ikzf4<em1(IMPC)Rbrc>/Ikzf4<em1(IMPC)Rbrc>
- Morc2a: Morc2a<em1Snupy>/Morc2a<+> PMID:34695197
- Plcb4: Plcb4<tm1Hssh>/Plcb4<tm1Hssh> PMID:9305844; Plcb4<tm1b(EUCOMM)Wtsi>/Plcb4<tm1b(EUCOMM)Wtsi>
- Ptma: Ptma<tm1.1Got>/Ptma<+> PMID:28122138
- Zfp605: Zfp605<em1(IMPC)J>/Zfp605<em1(IMPC)J>
- Tpgs2: Tpgs2<tm1.1(KOMP)Vlcg>/Tpgs2<tm1.1(KOMP)Vlcg>
- Ncoa3: Ncoa3<tm1.1Bwo>/Ncoa3<tm1.1Bwo> PMID:20534466
- Sdhb (succinate dehydrogenase complex, subunit B, iron sulfur (Ip)): Sdhb<tm1b(EUCOMM)Hmgu>/Sdhb<+>
- Pex2: Pex2<tm1Plf>/Pex2<tm1Plf> PMID:9382874
- Sod2: Sod2<tm1(tetO-Sod2)Evbo>/Sod2<tm1(tetO-Sod2)Evbo> PMID:19293248
- Atg4c: Atg4c<tm1Otin>/Atg4c<tm1Otin> PMID:17442669
- Nars2: Nars2<em1(IMPC)J>/Nars2<+>
- Prg4: Prg4<em1(IMPC)Ccpcz>/Prg4<em1(IMPC)Ccpcz>
- Gars1: Gars1<C201R>/Gars1<+> PMID:19470612
- Sez6: Sez6<tm1.1Sest>/Sez6<tm1.1Sest> PMID:18031681
- Cisd2 (CDGSH iron sulfur domain 2): Cisd2<tm1a(EUCOMM)Wtsi>/Cisd2<tm1a(EUCOMM)Wtsi>
- Prnp: Prnp<tm2Lnq>/Prnp<tm2Lnq> PMID:19709627; Prnp<tm3Lnq>/Prnp<tm3Lnq> PMID:23959875
- Sgh: Sgh/Sgh<+> PMID:15248865
- Fam135a: Fam135a<em1(IMPC)Tcp>/Fam135a<em1(IMPC)Tcp>
- Cx3cl1: Cx3cl1<em3(IMPC)Ics>/Cx3cl1<em3(IMPC)Ics>
- Gstm1 (glutathione S-transferase, mu 1): Gstm1<tm1Gcw>/Gstm1<tm1Gcw> PMID:20178820

Phenotype: decreased locomotor activity
general reduction in locomotor activity; reduced movement from one place to another
Identifier: MP:0001402
Synonyms: decreased spontaneous locomotor activity; hypolocomotion; low spontaneous locomotor activity; reduced locomotor activity
Parent terms: is a abnormal locomotor behavior; is a hypoactivity
